Organism: Mus musculus
Source: Gene Ontology annotations
Aspect: biological process
Evidence codes: IEA electronic annotation; IMP mutant phenotype; ISO sequence orthology

Genes annotated directly (3):
- Atm (ataxia telangiectasia mutated): involved in, IEA; ISO
- Stox1 (storkhead box 1): involved in, IEA; ISO
- Atg5 (autophagy related 5): involved in, IMP PMID:23878245

Further genes annotated to more specific terms (1):
Ddit3

GO term: cellular response to nitrosative stress
Any process that results in a change in state or activity of a cell (in terms of movement, secretion, enzyme production, gene expression, etc.) as a result of a nitrosative stress stimulus. Nitrosative stress is a state often resulting from exposure to high levels of nitric oxide (NO) or the highly reactive oxidant peroxynitrite, which is produced following interaction of NO with superoxide anions.
Identifier: GO:0071500
Parent terms: is a response to nitrosative stress; is a cellular response to chemical stress
Child terms with annotated genes: intrinsic apoptotic signaling pathway in response to nitrosative stress (1)
